Disease: developmental and epileptic encephalopathy 44
Species: Xenopus laevis
Database: Alliance of Genome Resources disease annotations
Description: A developmental and epileptic encephalopathy characterized by onset in the first year of life of refractory infantile spasms or myoclonus with developmental stagnation and severe neurologic impairment after seizure onset that has material basis in homozygous or compound heterozygous mutation in the UBA5 gene on chromosome 3q22.
Identifier: DOID:0080424
Synonyms: DEE44; early infantile epileptic encephalopathy 44; EIEE44
Parent terms: is a early infantile epileptic encephalopathy; is a autosomal recessive disease; is a developmental and epileptic encephalopathy
Evidence codes: IEA electronic annotation

Associated genes (1):
- uba5.S (ubiquitin like modifier activating enzyme 5 S homeolog): implicated via orthology, IEA based on UBA5 (Hsa)
